regulation of ribosome biogenesis
Saccharomyces cerevisiae S288C, Gene Ontology annotations

Any process that modulates the rate, frequency or extent of ribosome biogenesis. Ribosome biogenesis is the cellular process that results in the biosynthesis of constituent macromolecules, assembly, and arrangement of constituent parts of ribosome subunits.

Identifier: GO:0090069
Parent terms: is a regulation of cellular component biogenesis
Regulates: regulates ribosome biogenesis
Child terms with annotated genes: positive regulation of ribosome biogenesis (1)
Aspect: biological process
Evidence codes: IMP mutant phenotype

Genes annotated directly (1):
- IXR1 (DNA-binding transcription repressor IXR1): involved in, IMP PMID:29449612

Further genes annotated to more specific terms (1):
POL5
